Organism: Mus musculus
Source: miEAA, miRWalk GO mature

microRNAs (5):
mmu-miR-124-3p mmu-miR-149-5p mmu-miR-19b-3p mmu-miR-24-3p mmu-miR-324-3p

microRNA set: GO2000327 positive regulation of ligand dependent nuclear receptor transcription coactivator activity
